Set: spindle assembly checkpoint (GO:0071173)
Species: Caenorhabditis elegans
Database: WormEnrichr library GO Biological Process 2018
Set type: genes annotated to a Gene Ontology biological process

Genes (9):
- spdl-1 (Spindly-like protein spdl-1)
- bub-3 (Mitotic checkpoint protein bub-3)
- npp-21 (TPR_MLP1_2 domain-containing protein)
- knl-1 (Outer kinetochore KNL1 complex subunit knl-1)
- mdf-2 (HORMA domain-containing protein;Mitotic spindle assembly checkpoint protein MAD2A)
- mdf-1 (uncharacterized protein)
- bub-1 (Mitotic checkpoint serine/threonine-protein kinase bub-1)
- san-1 (BUB1 N-terminal domain-containing protein)
- czw-1 (Centromere/kinetochore protein zw10 homolog)
